# GO0019213 deacetylase activity

Organism: Homo sapiens
Source: miEAA, miRWalk GO mature

microRNAs (27):
- hsa-let-7c-5p
- hsa-let-7e-5p
- hsa-miR-1-3p
- hsa-miR-124-3p
- hsa-miR-128-3p
- hsa-miR-132-3p
- hsa-miR-138-5p
- hsa-miR-181a-5p
- hsa-miR-181b-5p
- hsa-miR-181c-5p
- hsa-miR-192-5p
- hsa-miR-193b-3p
- hsa-miR-199a-5p
- hsa-miR-215-5p
- hsa-miR-216a-5p
- hsa-miR-217-5p
- hsa-miR-24-3p
- hsa-miR-296-3p
- hsa-miR-331-3p
- hsa-miR-335-5p
- hsa-miR-34a-5p
- hsa-miR-375-3p
- hsa-miR-449a
- hsa-miR-449b-5p
- hsa-miR-484
- hsa-miR-9-5p
- hsa-miR-92a-3p
